Organism: Homo sapiens
Source: Harmonizome dataset Roadmap Epigenomics Histone Modification Site Profiles (part 2 of 3)
Set type: histone modification site profile
Association: gene-histone modification site profile associations by modification of histone near gene in cell or tissue
Measurement: histone DNA-binding by ChIP-seq

Genes, continued:
SNTG2, ACADM, ACCS, LRP10, MAF1, AUTS2, RCL1, MIR933, AMER1, ST6GALNAC3, SERHL2, ZNF630, GLA, PAK6-AS1, CCT6B, ACP7, SLIRP-OT1, MPC1, IFT25, NR1H3, PXMP4, SLC35C1, LINC00652, PRDX2, BTN3A1,
MGA, PEX7, RASSF4, RABEP2, JDP2, PPM1B, RPA1, EPRS1, PNPLA5, SLC8B1, CCNG2, WWC1, PFN4, ZNF781, SGO1, THBS3, UNC13B, ANKRD24, PJA2, THAP5, FAM216A, HRH2, ZNF32, PPWD1, ZNF879,
STUB1, CDC14A, SRM, AP3S1, PHOSPHO2, RSRC2, SDE2, GLT8D2, ARHGEF2, ERCC8, TIGD5, SNORA24, FAM227B, MZF1, SNX21, MGAT4B, ZSCAN2, CEP350, TNFRSF11B, EPHB6, MED29, FNBP4, DGCR5, SGTB, CEP162,
SSB, ZRSR2, RUNDC3A, EFNA4, ATP6V1D, COL9A3, TXNDC12, PTER, POM121C, ABL1, OSTC, ABCA5, DGKH, ZNF835, NFAT5, TAF2, KLHL26, IRX3, DCTN5, LMCD1, THY1, TMSB15B, TRMT13, ZXDC, TTC31,
RBM10, METTL4, SPPL2A, CPAP, ASTE1, RGMA, BET1, SNAP25, PLA2G12A, FAM131B, NFKBID, DIPK1B, FAT4, CTU1, ABCG2, CDKN3, ENC1, CRACR2B, ZNF202, ENTR1, DNAH10, ZNF468, EIF3G, KIF22, AFG2B,
TRABD2A, ADGRA2, GOLIM4, MRPL12, POP5, PAK1IP1, USP18, IGSF1, DHH, SVIL, SOD2, TLK2, VPS16, MTM1, LOC644656, CHAC2, PRMT2, THG1L, CDC42EP4, COPE, NANP, SLC12A8, FBXO4, DUSP6, TMEM37,
DEPDC1B, CACTIN-AS1, ARHGAP19, CHN2, SLC9A6, CLCC1, ISM2, PWP2, PC, NDUFB11, SIKE1, GSAP, TAF3, CYRIA, TMEM87A, C1orf35, CHFR, HNRNPUL2-BSCL2, CCDC69, SETD2, OPTN, CXCR4, CCPG1, CAPNS1, IQCC,
SNORA21, WDR20, EDC3, ABCB8, PPIH, MED7, NRCAM, C1orf74, ARMC7, LOC100499484, C2orf15, BTRC, RPL13A, DBR1, SLC7A4, HRH3, FSAF1, ZNF84, NQO1, CKAP2, ARTN, SYT12, CAMK2G, ZSCAN16, ZPR1,
SPRYD7, DGKD, ZNF853, C10orf88, TMEM132C, LSM14A, OSMR, KIAA0319, CLDN11, CEP55, SCO1, BUB1, FANCE, SAMD4B, SNRK, INPPL1, SHISA2, ZNF566, PDSS1, SPG7, BBS7, GHR, TBXT, CDH18, CASK,
SERP1, REL, PDCD2L, MIR124-3, MLH3, ARSI, RBM18, UCKL1, LRRIQ3, MYL12A, SH2B1, VKORC1L1, MNS1, TPMT, COQ2, IFNLR1, SETD4, TMPO, COL23A1, ARMC10, GLB1L2, DNAJC5, SLC25A13, LLPH, TMSB15A,
FAM43B, ERCC6, LRWD1, DISP2, KARS1, LOC100268168, KCNIP4, ASCC3, SMIM5, MAST2, RGS5, ZNF385B, PNRC2, ARL4A, KICS2, ZNF513, KLF10, TP53INP1, FLJ30679, KCTD18, TPPP3, TGFBR1, CROCC, LOC344967, CD47,
DYNLT5, MIR106B, TRMT10A, NUDT11, HOATZ, LEF1, PYGL, UTP18, AGL, FUT9, COL22A1, NPHP3, SLC25A12, RCAN1, ZC2HC1A, SRP54, ENTPD5, GNAI3, SCAMP2, PRELID1, MMP25, MTCP1, NSUN3, PPP4R1, GCH1,
BOD1L1, RGS9, DNAH3, MRNIP, STRN, SOX8, NUP62CL, SERTM1, CEP70, HCFC2, DHRS4, TMEM266, DIS3, DEF8, NOP9, TRPC4AP, LONP2, CCDC134, GLB1, PIK3AP1, CTSH, ZNF701, APEH, TMEM88, STAT1,
BEND3, CHST2, RICTOR, KBTBD8, PHTF1, ADSS1, UTP25, GAREM1, ZNF14, HMGCL, NPY2R, SLC30A7, SPNS1, MAN2C1, MIR1258, VAMP3, CMTR2, ADAMTS16, ATP5MC2, NT5C3B, TESK1, SLC75A1, LOC652276, ZFP91, MCM3,
NOP2, PRSS27, CA13, GOPC, ACY1, NEU1, NPRL3, NUDT12, BMP8B, TICAM1, DCAF6, CNMD, CWC27, LOC100507557, SEC24D, AP4B1, PROCR, GRIK3, SLC4A1AP, SCNN1B, CCSER1, TBC1D19, ANKS3, NARS2, WLS,
WNK2, PLAAT5, CHMP1A, INPP5J, COL7A1, ZER1, GAREM2, NPM2, FBXL3, SPRED2, SAR1A, ARHGEF12, TPTE2P1, NACC2, NAT14, KLHDC9, DMXL2, CARMIL2, TUBB2B, UBE2N, SNX29, TMEM230, PHYKPL, MRPS9, PRKAR1B,
MISO1, LOC285074, ENTPD4, TMEM185B, LOC148709, CPE, CDKN2B, TEP1, TIRAP, ZNHIT6, ST7L, GNPDA2, RAB35, NEDD8, KDM8, RPS6KA3, SIPA1, LOC339529, E2F2, ZNF83, SEPTIN9, ADAMTS14, VPS33B, PREX2, MIR155HG,
TP53INP2, PIGH, RHPN2, MIR4683, TACR1, CYSTM1, NCOR1, FREM3, ERC1, CLMP, ZCCHC10, NPY5R, SPAG9, CNOT3, ERN2, CNOT6L, PEX5L, ZSCAN31, LTA4H, ALDH5A1, UQCR11, MIIP, H2BC18, ANTXR2, ARID4A,
BCS1L, MAFB, SIGMAR1, ZNF502, BLOC1S5-TXNDC5, LOC283194, EPHB2, KPNA2, TACSTD2, STX7, CEP44, SNX32, NFRKB, ICA1, RAB6B, GRM2, ACOX1, NOL8, TESMIN, AP3M2, SLIT2, CPSF1, DNAAF19, MT1F, FBLN5,
PLGRKT, NCAM2, ZNF562, RNGTT, FGF18, SCAND3, LPAR2, IFI27L2, SH3PXD2A, SLC15A2, PPP1R1B, RSPH4A, GPR39, LOC729911, SRD5A3, NOP16, LONRF1, DPP4, CARMIL1, DGUOK, QPCT, NUDCD2, NRBP1, MYO1E, ZNF22-AS1,
ANAPC13, LHFPL1, DCUN1D1, FAHD2A, HSPA12A, GFOD2, TRHDE, NEDD8-MDP1, NRIP2, ALDOC, LOC100129620, CASTOR1, CTSD, CYB5R1, ZFYVE1, WDR35, ELAPOR2, SENP3, ZNF687, HBS1L, SELENOO, ZNF367, ZNF215, STYX, RAPGEF6,
MRPL57, TCF25, MYO18A, SNORD37, UCHL5, AKIP1, SOWAHC, DDX31, CHM, EPHA10, SH3RF1, WDR45B, PANX2, RNF167, RFTN1, WBP1L, SUMO3, TOR3A, ACTR5, DLEU2, RAB39A, AHSA1, ZC3HC1, FREM2, GAS2,
ROCK2, YEATS4, UQCRFS1, GTSE1, CIT, LOC283922, SPATA7, C21orf58, RBM22, CISD3, C21orf91, ZNF426, LOC728752, RPL10, COTL1, SLC25A48, CPEB2, ADGRB2, SNHG20, MIR4664, DHRS13, GFM2, ZMYND19, ZNF141, GRID1,
MRPL13, PPP2R5B, MARVELD1, EGFLAM, ARHGEF9, TOP2B, UAP1, CLDN3, LKAAEAR1, ANO5, MBD1, VAX2, TSHZ2, SERGEF, PLPBP, LOC100130950, DARS2, SMC1A, RASL10B, DUSP3, NMNAT1, METTL17, BAIAP2, MARCHF1, RABL2B,
MON2, ULK2, FBXL14, PAMR1, TMEM106B, SNORA71D, IDUA, BST2, CORO1A, CCNE2, DNAJC18, MPV17L, LAMA2, MPHOSPH6, ZDHHC20, LEMD2, GDPGP1, LRFN3, NRIP3, MORN5, ERP44, TFAM, SMIM43, SNX24, ETV7,
MCMDC2, TPRG1L, APTX, SRCAP, HIVEP3, SDHAP3, PHYHIP, OLFML2B, ANKRD12, ADAMTS18, SYDE2, TMEM169, ZGRF1, CDC23, ADCY1, DUSP1, ALOX15, SLC35E2B, CCDC62, CNOT9, ANKS6, ELMOD1, POU2AF3, TROAP, MANSC1,
JAGN1, CREBL2, C9orf163, SLC30A6, SLCO4A1, RHOQ, SUMO1, MAP3K14, VAC14, ARMH4, BEX2, SHISA9, ZNF321P, RORA, MCCC2, ZNRD2, EDA, DOK6, ZNF362, RABEPK, AP1AR, IFT122, NID1, LRRK2, MPC2,
ZNF212, ATP2A2, PPP2R3C, HPS5, TRPM3, LOC200726, CAHM, MED6, CENPBD1P, C1orf115, NIPBL, DCHS1, COLEC12, TEK, TRAPPC4, SLC5A6, RPAIN, CDH23, THAP9, RBBP7, NPAT, CARINH, AFDN-DT, PTPN3, APC2,
DTWD2, GART, CYP39A1, ADI1, LARP1B, DOT1L, ZDHHC2, GLT8D1, STAMBPL1, TTC7B, BAALC, WDFY3, LOC100289511, TM6SF2, SLC10A7, ESRP1, GPATCH1, CEP170B, RPL7A, CEBPA, CYFIP1, FBXL6, EEA1, BTBD10, RPN2,
NOVA1, SYNE4, LRRCC1, FKBPL, MICU2, ELP3, GOLPH3L, AFG1L, LAMC3, NLK, ACTN2, CEP104, CEMP1, SIAH3, NIPAL2, CCSER2, MTUS1, ATP6V0E1, SLC30A3, IFITM2, TMEM234, TIGD4, ZNF20, WDR75, HYCC2,
HPS1, RNF31, ANKRD26, IRAK1BP1, TTC3, CYFIP2, LRRC8B, PNISR, DDX39A, IL27RA, CMTR1, CRIPT, LZTR1, ATP5MK, SMDT1, TNFAIP8, RIMOC1, TIPARP-AS1, ODC1, TNFRSF10A-DT, LOC643923, MAPKAPK3, CNOT11, TRPM7, UCHL3,
RNF141, PIGF, EREG, EFCAB6, ACAD10, UQCRQ, C12orf56, C18ORF21, RMND1, NDUFAF4, LEPR, NACC1, NPY, GIPC1, VCPIP1, SMYD3, ARPC5, CEP57L1, SNORD59A, SLC12A9, LDLRAD4, CFAP52, PCDHGB1, LPXN, KCND2,
TRIM45, PLEKHF2, FAM171B, RASL12, MEX3B, SPC25, EFHD1, NFYC, CTNS, NAT10, PHPT1, SERPINB1, ZNF382, DPY19L2P2, TSTD2, ZNF180, CHRNA4, ARL2-SNX15, MIR4707, SIDT2, UBE2G1, DNAJB2, FOXN3, MINDY3, RCN1,
ACADS, ACO2, PHTF2, NOL12, ZFC3H1, NFE2, ZNF485, CDC123, ARPIN, CMYA5, PHYHIPL, RASGEF1A, PAXBP1-AS1, ADAMTSL3, NDE1, ABRACL, TIMM8B, FMO5, FLT4, EGLN2, EFCAB12, SHROOM4, CA3, TENT5C, FAM78B,
KCTD2, INTS11, RASD1, TADA1, ERMARD, ABITRAM, SHISAL2A, NCK1, SRFBP1, DUSP14, NEU3, TENT2, GPR19, LOC100129518, SGF29, IGSF9B, TRIM2, AFG3L1P, SULF1, RBM33, ZNF341, ZNF112, RNASEH1, BLTP2, EXOC5,
UXS1, STRA13, SLC30A2, GXYLT2, CFAP20DC, PLOD1, DDX28, RECQL5, CFAP251, HAPLN3, MIR636, COPS7B, SH3PXD2B, CCDC97, MMP15, HTR7P1, ZNF135, ZNF350, SPG21, ARID4B, CDC42BPA, RPL15, ZNF225, TFIP11, NEURL1B,
MBP, MAP9, CGGBP1, PGAP1, DENND2B, RCBTB1, FRZB, CHTF8, MTHFD2L, ZNF324B, ZNHIT3, UBE2G2, BRD3, TAC4, ZMYM5, TRMT1L, DISC1, CCNB2, SPARC, POLH, NFKBIB, SKAP2, MCRIP1, CCDC102B, SUB1,
CEP68, TTI1, SVIP, UQCC3, TMEM126A, MYO10, CDHR1, PACRG, SNCAIP, STIM1, H2AZ2, MALT1, MYO9B, RBKS, NUB1, PDPN, DBNL, DNASE1L1, SMC1B, FHIP1A, ZC3H8, ATPAF1, RRP7A, ELP2, PRMT9,
ZNF23, NDC80, FBL, KRIT1, NUMB, ALG10B, ASAP2, SMG9, HIF3A, ACTG1, EYA1, SDF4, TMEM72-AS1, AIG1, ZNF181, TPCN2, PRDM5, ZFP69B, SLC35E2A, ZNF571, AFDN, PPM1J, FBXO39, RFX6, APOBEC3F,
MIR200C, SPIRE1, ZNF695, ALOX12, FGL2, DUSP11, GPSM1, EXOSC9, MPND, STAG3L2, COPRS, TCERG1L, SYNDIG1L, LCMT2, ZFYVE26, BLOC1S4, ADGRA1, S100A4, CDK9, CATSPERZ, TBL1Y, NFXL1, RBP4, EGR1, GPHRB,
URB1, ZNF816, DDX6, UBE2D1, ACVR1C, CTNND2, CPEB4, TRERF1, CDKN1C, ADK, ACTR8, AMZ2, PSMC6, CFL1P1, TXNIP, LRRFIP1, GPAT3, MEAF6, TCEAL4, ASPSCR1, PSENEN, SGK3, PRPF38B, ARHGDIG, GMEB2,
ATF1, ZFP28, NAPRT, ZNF132, CCDC146, PAPOLA, CCDC28B, THNSL1, MRPS12, CCDC7, P4HA3, PTCD2, FBLN2, XRCC6, RAP1GDS1, VTI1A, DAPK2, NCBP2, MRPS14, SLC29A2, CCDC136, SCN5A, ELP4, POLR1A, PPP6R1,
WASHC2C, STIMATE, USP24, ERICH3, KDF1, RAVER2, COPG1, TMTC3, ETFRF1, PIEZO2, ZNF875, EFNB2, ENHO, XKR7, HYKK, TBX3, SLC25A14, LRP12, ANKS1B, SCMH1, KLHL18, SPEF2, CYB5A, LACC1, SYNJ2BP-COX16,
RSRP1, RTTN, PALD1, CFAP221, IRAK4, MET, ANKH, ANKRD17, FDXACB1, FCF1, PARP4, CHCHD2, CNKSR2, FKTN, ZNF18, MIMS1, GALNTL6, BBS5, SCN3B, BICC1, TBCCD1, PRLR, NUMBL, BIRC2, SUSD4,
RHOBTB3, ENKD1, NUDT18, SCNN1G, TRAPPC1, ATAD2B, AHCTF1, IFT22, MYO1C, TTF2, LRCH4, TIMM22, LOC728739, RPUSD1, NEDD4, SAAL1, FAM76A, KIAA1217, DYNLRB2, TRAPPC12, BCAT2, SHARPIN, NID2, EIF1, VSTM2B,
WDR91, CHMP5, BRSK2, STC1, CLVS2, SLC22A15, MRPL43, APRT, AKAP8, TMEM52, P2RX5, PILRB, GRK6, KBTBD11, SHTN1, BRIX1, DDX19A, CACNB4, ALKBH5, CRIP3, TFB2M, PPME1, GABRA2, FTSJ3, PIGN,
PLCL2, MATK, ASPNAT, UGT3A2, FAM131A, MOCOS, GALNT3, LYSMD3, SAMM50, C6orf120, TGFBI, CHSY3, DCPH1, GOLGA1, MNX1, MOXD1, EEF1AKMT1, NUP85, DTD2, PPP2R3B, H2AX, PLEKHO1, SCAMP5, MAZ, RAB3A,
IPMK, ACSL1, ESYT1, JPH1, C2CD5, MTURN, DXO, MCPH1, PSD3, ICA1L, HS6ST3, H4C3, ZNF304, PBX2, GNL3L, GOLGA8B, ADRA2C, OPA3, VPS28, ARF3, CDKN1B, APOO, RP9, AQP11, PEX10,
KLHL28, RELA, MATN3, ELF3, ENOSF1, DHRS4L1, ERGIC2, ADAM9, ZNF75A, CFAP44, ABCA7, EAF2, PHF10, CCDC171, CLXN, TNIP2, SPRING1, TRPC3, FOXQ1, OBI1, HNRNPDL, MIR4453HG, CA12, TEAD2, MRPS35,
ALX1, ZNF283, CAPZA1, VCL, ZNF833P, CSNK2A2, SEPHS1, KCMF1, TCF24, SUCLA2, NOP58, JAK1, LOC439994, PRKCB, MRPL37, NAXE, METTL13, TSPYL5, DAP3, NDUFA2, CBLC, PRR13, HOOK3, PRUNE2, P2RX5-TAX1BP3,
TFCP2L1, GGACT, ZNF143, CCDC137, LIMK2, STK32A, CCND1, DUSP18, TTC29, VPS35, STK24, CPSF3, PRXL2B, FAABTP, CCNK, SMAP2, EFNA1, S1PR2, HOMER3, RILPL1, SHISA5, AASDHPPT, SNX6, LEPROT, YIPF2,
CNOT7, SLFN13, TRIM23, RBM38, GUCY1A2, TBC1D2, SYT7, TNKS, GGA3, GCA, SLC25A21, ZMYM1, GLDC, SCLT1, MAN2B2, RNF2, CEP120, TMEM107, KCNA3, METTL21A, HMBOX1, ERO1B, PRUNE1, L3MBTL1, LOC286059,
ID2, SLC15A3, TRMO, RARB, QTRT1, GBGT1, RDX, MTHFSD, SLC2A10, LOC728392, EPO, LOC401052, SYT9, XYLB, ZNF25, FOS, SUPT4H1, RALGDS, H3C6, KIRREL3, EXOG, UTP14A, ACAA1, ZNF670-ZNF695, BLZF1,
EED, RANBP3, CELF4, MRPL44, ANKK1, RABGGTA, STXBP3, YARS2, FEZ2, ZNF300, PEX13, FAXDC2, PRR14, MFAP4, MTG1, ZNF577, VPS54, TBC1D31, ZNF770, IZUMO1, CCDC138, POFUT3, SYT14, DOCK8, PPP3CC,
PPM1H, SFI1, PIGV, NKX1-2, ZNF670, CARD8, RALY, GPX8, KLC1, FAAP24, BCKDK, CMC1, NEK1, EIF5B, TARBP2, KCNK3, THAP7, ARHGAP42, EYA3, TBC1D23, SLC16A2, GTF2I, TBC1D7, EMSY, LIN52,
IKBKB, PGM2, SLC71A3P, P3H4, NDFIP1, SEC61A2, LOC100294362, PATL1, CEBPD, DUSP19, LOC643770, DRC8, KIF11, PIWIL2, IRAK3, RAD23B, GALR1, MYPOP, SNORD95, BROX, COMMD4, PIK3R3, GLYATL1, PLEKHA8, MFSD2A,
ANKDD1A, H3C11, LRRC10B, GPN1, ST3GAL6, TSEN15, GALNT17, SPINK2, CAPZB, SNX19, NKPD1, UBA3, MAP3K10, POLR3E, C1D, RABL3, GAL3ST3, JPX, BNIP3, REEP2, TAF6, B3GALT5-AS1, MYO3A, PPP2R5D, ALKBH1,
SEPTIN10, ARHGEF7, HTR1B, PEX3, NUMA1, CCL2, MAST4, POLR2C, USP32, SEMA4F, TMEM267, GNG10, ELAPOR1, MKNK1, SLC25A51, NT5DC3, C2orf42, OTUD5, ZNF93, SLC35E3, LETM2, SMC4, STAG3L4, CAPN15, OTUB2,
DNAL4, FANCA, NEK11, COPB2, RABGAP1L, S1PR1, FUCA2, CC2D2B, DPYSL2, PTTG1IP, TGFBRAP1, ZNF287, COMMD8, OPRK1, TET2, DFFB, TTYH3, DHX30, LOC100505622, LOC100130451, EIF3F, ULBP3, UEVLD, TMEM198, EAPP,
DRC2, POLL, GREB1L, CENPP, USP46, MIEF1, MDGA1, SPATA20, SNF8, PTGS2, ASB7, KLHL12, MEF2A, ETNPPL, SIRAL1, VWA5B2, MOCS2, HTATIP2, STX12, CCSAP, CLCN7, CITED2, TUBGCP3, ZNF804A, H2BC21,
ZNF470, ITGB3BP, MTA3, CFAP418, XPC, TMEM63A, CA11, RBBP4, NSDHL, DNAJB4, COMMD2, ENSA, KIAA1586, C4orf33, LAMB2, TFCP2, RSPO4, KIF1B, TOMM22, INTS4, FECH, RFTN2, ZNF576, HTR6, CCDC88C,
IGFBP6, SPATA33, EEF1D, LPAR1, COPB1, COL15A1, STX11, FBXO3, HDAC3, UQCC2, DRAP1, LOC389705, HMMR, ADRA1D, AP3B2, HECTD1, SAFB, CLDN1, TRIM14, TTLL5, CSRP2, FOXN4, TDRD10, PGLS, ZYX,
RAET1K, NUCB2, DDX59, BRAF, FOXN2, SLC11A2, LYST, TNFSF13, GYS1, IMPA1, DNAAF10, ANKRD6, RIPPLY2, SLC31A2, ASAP1, GFRA1, CDS2, FBXL18, RNF43, SNORA16A, MEST, WBP11, ZNF81, SEPTIN2, UBLCP1,
TTC21B, MAP3K7, STEAP3, NUDCD3, PRNP, ENPP4, MIR92B, PMPCA, EIF2B2, DHRS7, UROD, RHOG, ZBTB20, CSDC2, SIX5, SBDSP1, CTTNBP2NL, ECI2, NUP35, NCBP1, ATP5PD, SLC16A5, SUN2, TUBE1, IL24,
EFCC1, PACRGL, MIR4482, SARS2, GTF2H3, SPRTN, ABCC5, CPNE2, TRAF7, ADAMTSL1, ANXA2, YIPF6, NAP1L3, ZNF511, USP15, ANKRD40, COMMD3-BMI1, CCDC87, FTCDNL1, PPP6R2, MICOS10-NBL1, SETD1B, PLD1, TUBB4B, SYBU,
RAB27B, CYB5R5, CNTNAP1, TAF7, MRPS5, NOP14, HMGN4, PDCD2, LRRC14, ZMAT5, KCNJ11, URB2, TBP, MOSMO, MERTK, TAF5L, PRICKLE2, ANTKMT, SEC14L1, GADD45G, SLC25A27, TMED10, MCOLN3, NKIRAS2, QSER1,
TMEM204, NDOR1, CCDC169-SOHLH2, LYRM2, KANK4, ACTR2, VPS26B, MZT1, OSCP1, NDUFS8, GTPBP8, TCTN1, ZNF778, TP53RK, DCAF10, SHKBP1, FBXW9, EGR3, SYNE1, HACD2, ZNF672, RFFL, SLC19A2, SLC20A2, DOCK1,
SEZ6L, CDKAL1, GLP1R, NECAP2, VPS50, SIM2, DPY19L3, MFSD1, APBB2, MZT2B, COG7, PRKY, RHBG, RHOBTB1, APOM, U2SURP, ZNF703, PTRH1, CENPM, DENR, PINX1, AK9, LZTFL1, LOC100506083, PACSIN3,
RBM41, MYBBP1A, MIR210, FUT2, SIRAL2, SLC7A11, ELOB, SRPRA, ME1, SUPV3L1, SEC61A1, RAMP2, TPM2, MIR193A, LBX2, GK5, LOC339803, SNORD2, SSR4, NISCH, DUS4L, SVEP1, MIR9-2, SMIM20, GMIP,
IWS1, HYAL3, UNC119, WIPI1, XPNPEP1, UBE2M, SSH2, SRSF10, ACER2, NSMCE1, GORASP1, XPO5, YIPF4, EFCAB10, PCDHB2, DGCR6L, CEP63, MYH7B, BAG3, SPMIP4, PLA2R1, PUM3, DNMBP, CWC25, DPM1,
PAM, VDR, DUSP23, EID3, BRCA2, ETNK2, NEUROG2, FOXI2, TTC27, WRN, NELFCD, SLC35A1, MIR4665, AGO3, ZIC3, MCM8, ZNF792, ERAL1, SETD6, LOC100505549, ZNF623, CCDC117, CLTCL1, EBNA1BP2, KLHDC3,
UBB, GNRHR2, EFTUD2, RIT1, RPS6KA6, YJU2B, TLCD5, MSRB3, ZNF2, UNC50, CCT2, ZNF396, MTMR9, IFI30, ZFPM1, TPK1, TEN1, TTK, RPRD1B, GP1BB, VRK2, TRIR, KMT2A, EPG5, CSRP1,
FAM131C, MDH2, MAGI2, LMNTD2, FHAD1, MROH8, SLC66A3, ZNF706, TMEM143, CSGALNACT2, PIGA, TBL2, JUN, ZNF484, DLX5, KIF9, TMEM132E, DNPH1, ZNF563, ZNF488, CRTAP, RNF139, ZNF501, ANKRD9, SNRNP48,
ENTREP3, ZDHHC6, MTRFR, LIPT1, DDX10, RIMS4, SEL1L3, GTF3A, AMZ2P1, GDF7, DECR1, CD58, ADAM17, HAP1, SERINC4, SKP1, ZNF480, PTCD3, HIGD1A, EXOC3-AS1, RPIA, POLE3, ZNF214, SEZ6L2, ZNF260,
SYN2, BEND5, RYBP, SAMD4A, TFB1M, LOC441242, NUDT22, ZNF442, CILK1, DKK1, JMJD4, ARVCF, ALKBH7, NXPH2, RHBDF2, USP37, BRD10, IRX5, PLTP, WNT3, MTCH1, FOXG1, APCDD1, SDHB, PPP2CB,
CDKN2AIP, COMMD10, GPR75, TGS1, ZNF17, MCRIP2, EXTL1, ERCC6L2-AS1, ZDHHC22, BCL9, CBFA2T2, GBX2, HMGN5, ODR4, ZNG1E, HSPB6, LOC284648, BANF1, C11orf24, HEXD, MIR31HG, MCOLN1, ELOF1, APBB1, QSOX1,
PDLIM4, PCCB, VCPKMT, ACTR1A, HDAC1, CISH, ATP6V1H, ZNF793, ZNF45, ALDH3A2, PPP4R4, SWT1, CNEP1R1, MIR718, MMAA, PLEKHH2, JKAMP, AUNIP, ZNF134, RHBDL3, IRAK1, MAP3K4, LAMA5, COL6A4P1, BTN3A2,
MIR2682, CLCF1, CPOX, KMT5A, TMEM216, TRPC5, GRHL1, TMEM130, SPHK1, CUX1, FRAT2, RAB23, ANKMY2, GTF2F1, EIF5, BTBD7, DOCK5, HACD1, WSCD1, ACO1, GSTT1, RIMS2, HOXA11-AS, FAH, BSDC1,
ZNF438, METAP1D, ZNF503, CPTP, THAP7-AS1, SLC9A7, RAB8B, ARK2C, LOC642846, RPRD2, PCCA, RNF34, TASOR2, LOC257396, ARMC2, TNRC6B, PDE8B, FAM222A, UBA2, CAMK1, SEPTIN7, MCM2, SUSD1, ENO1, CKAP4,
TRIO, ITSN1, CMTM6, ZNF491, ZNF345, MIR3936HG, SLC27A6, CRELD1, TRMU, NUP133, CRPPA, ZNF710, TRAIP, CABP1, SHISA8, KCNK17, ELMOD2, TUBG1, ARHGAP31, ADRA2A, KCNN2, CERKL, MIR320A, XYLT2, ZNF234,
CAMK2N2, TRAPPC6B, ZNF593, MAN2B1, CIPC, CPLANE1, INKA1, CMTM8, CDAN1, SPOUT1, NUFIP1, RETSAT, VTRNA1-3, DNAJA1, AXDND1, DOCK11, GCKR, GBE1, CTR9, C10orf67, SERPINE2, PDLIM3, ST8SIA6, WASF2, DNAJC27-AS1,
ALG8, KAZALD1, POMT2, RNF135, ALS2CL, CHRDL1, TRAPPC2L, FARSB, SDCBP, PPP1R16B, TIMCC, SPAG16, RBMX2, ASB8, PVT1, GPR75-ASB3, PANK4, RBCK1, AKAP5, MED19, CENPA, UBTD2, SLC8A3, NEMP2, DYM,
LRRC45, FLT3, NATD1, LY75, NTS, CNKSR3, SLC25A24, LRBA, BBIP1, CEP97, PPP5C, TCF7, COL4A1, SREBF2, TULP3, SUV39H2, FBXO34, SQOR, PLEKHB1, CLN3, ZNF768, DR1, PACSIN1, MITD1, PLEKHM1P1,
ABCD3, CR1, PRKAR2A, ATOSB, ALDH6A1, GTF2H2C_2, EEFSEC, SGPP1, ADARB2, SCAMP3, DMAP1, FADS3, SF3A1, TMEM131L, MTNAP1, TAF12, NUP88, SH3KBP1, ASXL3, SPG11, SUGT1P3, ZC3H3, SLITRK2, HSPA14, LINC00115,
NOC4L, MST1, FAM111B, NUDT5, PGCKA1, HIPK3, VWA1, EMX1, MTIF2, SLC9A2, AQR, SLC25A10, RPL37, AURKAIP1, TIMM17B, NFATC2, RSPH14, ALKBH6, OSBPL8, IFIT5, VAV3, ZNF174, PTPRN, DNM2, ZNF408,
CABYR, USP43, OTUD7B, RAB2B, TTLL13, TAF4, LHFPL2, AP1B1, RFNG, TLNRD1, FBXO17, PUS7L, MYO9A, RARG, UBE2V1, LINC00265, C2orf72, PSMB1, HCCS, FBXO45, EPHA8, HERC6, SLC35F3, ACRBP, BIK,
ROMO1, UPK3A, TMEM203, ARPC4, MIR4745, SMPD1, CDK11A, FAM91A1, IRF2BPL, LRRC47, SSH1, ATP6V1C2, NUDCD1, FGF14-IT1, FGF13, GAS1, LRP6, ZNF30, APEX2, SLC35F1, EEF1G, FAF2, MIR34B, TMEM214, TADA2A

Set: H3K9ac_H1
